Organism: Homo sapiens
Source: Probes & Drugs

Targets (4):
- PTPN7 (protein tyrosine phosphatase non-receptor type 7): biochemical pActivity 5.96
- TDP1 (tyrosyl-DNA phosphodiesterase 1): biochemical pActivity 6.45
- DUSP6 (dual specificity phosphatase 6): biochemical pActivity 4.44
- HSPA1A (heat shock protein family A (Hsp70) member 1A): biochemical pActivity 5.15

Compound: MurA-IN-1
